pore complex assembly
Homo sapiens, Harmonizome dataset GO Biological Process Annotations 2015

The aggregation, arrangement and bonding together of a set of components to form a pore complex. A pore complex is a small opening in a membrane that allows the passage of liquids and/or gases. (Gene Ontology, GO_0046931)

Link: http://amigo.geneontology.org/amigo/term/GO:0046931
Set type: biological process

Genes (13):
- NDC1 (NDC1 transmembrane nucleoporin)
- CCT8 (chaperonin containing TCP1 subunit 8)
- NUP93 (nucleoporin 93)
- NUP98 (nucleoporin 98 and 96 precursor)
- NUP107 (nucleoporin 107)
- P2RX7 (purinergic receptor P2X 7)
- AHCTF1 (AT-hook containing transcription factor 1)
- NUP153 (nucleoporin 153)
- CCT3 (chaperonin containing TCP1 subunit 3)
- NUP205 (nucleoporin 205)
- TMEM33 (transmembrane protein 33)
- BAD (BCL2 associated agonist of cell death)
- TPR (translocated promoter region, nuclear basket protein)
